Rag2 (recombination activating gene 2) (part 1 of 4)
Mus musculus, TFLink, small- and large-scale evidence

Targets (12356):
1110004F10Rik, 1500011B03Rik, 1700001O22Rik, 1700020L13Rik, 1700056E22Rik, 1700064H15Rik, 1700069L16Rik, 1810010H24Rik, 1810024B03Rik, 1810049J17Rik, 1810062G17Rik, 2010109A12Rik, 2010315B03Rik, 2200002D01Rik, 2210016L21Rik, 2310009B15Rik, 2310022A10Rik, 2310057M21Rik, 2310061I04Rik, 2410002F23Rik, 2510039O18Rik, 2610008E11Rik, 2610021A01Rik, 2610318N02Rik, 2700049A03Rik,
2810021J22Rik, 2810408A11Rik, 3110001I22Rik, 3110070M22Rik, 3300002I08Rik, 4833439L19Rik, 4921504E06Rik, 4930404H24Rik, 4930438A08Rik, 4930503L19Rik, 4930519G04Rik, 4930519P11Rik, 4930522L14Rik, 4930523C07Rik, 4930524J08Rik, 4930535I16Rik, 4930544D05Rik, 4930550C14Rik, 4930553M12Rik, 4930558K02Rik, 4931422A03Rik, 4933406P04Rik, 4933407L21Rik, 4933408J17Rik, 4933415A04Rik,
4933424G06Rik, 4933427D14Rik, 4933430I17Rik, 5730522E02Rik, 6430548M08Rik, 6430550D23Rik, 6820408C15Rik, 8030441M13Rik, 9030612E09Rik, 9130008F23Rik, 9130213A22Rik, 9430015G10Rik, 9430069I07Rik, 9530068E07Rik, A130051J06Rik, A130057D12Rik, A330017A19Rik, A430033K04Rik, A630001G21Rik, A630095N17Rik, A730015C16Rik, A730061H03Rik, A730071L15Rik, A830005F24Rik, A830031A19Rik,
A930002H24Rik, A930003A15Rik, A930004D18Rik, A930009A15Rik, A930033H14Rik, AA474408, Aaas, Aacs, Aagab, Aak1, Aamdc, Aamp, Aanat, Aar2, Aars1, Aarsd1, Aasdh, Aasdhppt, Aatf, Aatk, AB124611, Abat, Abca1, Abca17, Abca2,
Abca3, Abca4, Abca5, Abca6, Abca7, Abca9, Abcb10, Abcb4, Abcb6, Abcb7, Abcb8, Abcb9, Abcc1, Abcc10, Abcc3, Abcc4, Abcc5, Abcd1, Abcd2, Abcd3, Abcd4, Abce1, Abcf1, Abcf2, Abcf3,
Abcg1, Abcg2, Abcg3, Abcg4, Abhd10, Abhd11, Abhd12, Abhd13, Abhd14a, Abhd14b, Abhd15, Abhd16a, Abhd17a, Abhd17b, Abhd17c, Abhd18, Abhd2, Abhd3, Abhd4, Abhd5, Abhd6, Abhd8, Abi1, Abi2, Abi3,
Abitram, Abl1, Abl2, Ablim1, Ablim2, Ablim3, Abr, Abracl, Abraxas1, Abraxas2, Abt1, Abtb1, Abtb2, Abtb3, Acaa1a, Acaa2, Acaca, Acacb, Acad10, Acad11, Acad12, Acad8, Acad9, Acadl, Acadm,
Acads, Acadsb, Acadvl, Acan, Acap1, Acap2, Acap3, Acat1, Acat2, Acbd3, Acbd4, Acbd5, Acbd6, Acbd7, Accs, Acd, Ace, Acer2, Acer3, Ache, Acin1, Ackr3, Acly, Aco1, Aco2,
Acot1, Acot11, Acot13, Acot2, Acot4, Acot7, Acot8, Acot9, Acox1, Acox3, Acp1, Acp2, Acp3, Acp5, Acp6, Acsf2, Acsf3, Acsl1, Acsl3, Acsl4, Acss1, Acss2, Actb, Actg1, Actl6a,
Actl6b, Actn1, Actn2, Actn3, Actn4, Actr10, Actr1b, Actr2, Actr3, Actr3b, Actr6, Actr8, Actrt3, Acvr1, Acvr1b, Acvr1c, Acvr2a, Acvr2b, Acy1, Acyp1, Acyp2, Ada, Adam10, Adam11, Adam12,
Adam15, Adam17, Adam19, Adam33, Adam8, Adam9, Adamts10, Adamts14, Adamts17, Adamts2, Adamts20, Adamts3, Adamts6, Adamts7, Adamtsl2, Adamtsl4, Adamtsl5, Adap1, Adap2, Adar, Adarb1, Adat1, Adat2, Adat3, Adck1,
Adck2, Adck5, Adcy3, Adcy6, Adcy7, Adcy9, Add1, Add3, Adgb, Adgra2, Adgra3, Adgrb2, Adgre4, Adgre5, Adgrg1, Adgrg5, Adgrl1, Adgrl2, Adgrl4, Adh5, Adi1, Adipor1, Adipor2, Adk, Adm,
Adnp, Adnp2, Ado, Adora2a, Adora2b, Adpgk, Adprh, Adprm, Adprs, Adra2b, Adrb2, Adrm1, Adsl, Adss1, Adss2, Aebp2, Aen, Afap1, Afap1l1, Afdn, Aff1, Aff4, Afg1l, Afg2a, Afg3l1,
Afg3l2, Afmid, Afp, Aftph, Aga, Agap1, Agap3, Agbl2, Agbl3, Agbl5, Ager, Agfg1, Agfg2, Aggf1, Agk, Agl, Ago1, Ago2, Ago3, Ago4, Agpat1, Agpat2, Agpat3, Agpat4, Agpat5,
Agps, Agrn, Agrp, Agtpbp1, Agtrap, Ahctf1, Ahcy, Ahcyl1, Ahcyl2, Ahdc1, Ahi1, Ahnak, Ahrr, Ahsa1, Ahsa2, AI854703, AI987944, Aida, Aif1, Aifm1, Aifm2, Aifm3, Aig1, Aim2, Aimp1,
Aimp2, Aip, Aipl1, Aire, Airim, Ajm1, Ajuba, Ak2, Ak3, Ak4, Ak5, Ak6, Ak7, Ak8, Ak9, Akain1, Akap1, Akap10, Akap11, Akap12, Akap13, Akap17b, Akap5, Akap7, Akap8,
Akap8l, Akap9, Akip1, Akirin1, Akirin2, Akna, Aknad1, Akr1a1, Akr1b1, Akr1b10, Akr1e1, Akr7a5, Akt1, Akt1s1, Akt2, Akt3, Aktip, Alad, Alas1, Alas2, Alcam, Aldh16a1, Aldh18a1, Aldh1a2, Aldh1b1,
Aldh1l1, Aldh1l2, Aldh2, Aldh3a2, Aldh3b1, Aldh3b3, Aldh4a1, Aldh5a1, Aldh6a1, Aldh7a1, Aldh9a1, Aldoa, Alg1, Alg10, Alg11, Alg12, Alg13, Alg14, Alg2, Alg3, Alg5, Alg6, Alg8, Alg9, Alkbh1,
Alkbh2, Alkbh3, Alkbh4, Alkbh5, Alkbh6, Alkbh7, Alkbh8, Alms1, Alox5, Alox5ap, Aloxe3, Alpk1, Alpl, Als2, Als2cl, Alyref, Alyref2, Amacr, Ambra1, Amd1, Amdhd1, Amdhd2, Amer1, Amer3, Amfr,
Amigo1, Amigo2, Amigo3, Ammecr1, Ammecr1l, Amn1, Amot, Amotl1, Amotl2, Ampd2, Ampd3, Amz1, Amz2, Anapc1, Anapc10, Anapc11, Anapc13, Anapc15, Anapc16, Anapc2, Anapc4, Anapc5, Anapc7, Ang, Angel1,
Angel2, Angpt1, Angptl2, Angptl3, Angptl4, Ank, Ank1, Ank2, Ankfy1, Ankhd1, Ankib1, Ankle1, Ankle2, Ankmy2, Ankra2, Ankrd10, Ankrd11, Ankrd12, Ankrd13a, Ankrd13b, Ankrd13c, Ankrd13d, Ankrd16, Ankrd17, Ankrd2,
Ankrd22, Ankrd24, Ankrd26, Ankrd27, Ankrd28, Ankrd29, Ankrd33b, Ankrd35, Ankrd37, Ankrd39, Ankrd40, Ankrd40cl, Ankrd42, Ankrd44, Ankrd46, Ankrd50, Ankrd52, Ankrd54, Ankrd55, Ankrd6, Ankrd60, Ankrd63, Ankrd9, Anks1, Anks3,
Anks6, Ankzf1, Anln, Ano10, Ano6, Ano7, Ano8, Anp32a, Anp32b, Anp32e, Antkmt, Antxr1, Antxr2, Anxa1, Anxa11, Anxa2, Anxa2r2, Anxa4, Anxa5, Anxa6, Anxa7, Aox1, Ap1ar, Ap1b1, Ap1g1,
Ap1g2, Ap1m1, Ap1s1, Ap1s2, Ap1s3, Ap2a1, Ap2a2, Ap2b1, Ap2m1, Ap2s1, Ap3b1, Ap3d1, Ap3m1, Ap3m2, Ap3s1, Ap3s2, Ap4b1, Ap4e1, Ap4m1, Ap4s1, Ap5b1, Ap5m1, Ap5s1, Ap5z1, Apaf1,
Apba1, Apba3, Apbb1, Apbb1ip, Apbb2, Apbb3, Apc, Apc2, Apcdd1, Apeh, Apex1, Apex2, Aph1a, Aph1b, Aph1c, Api5, Apip, Aplf, Aplp1, Aplp2, Apmap, Apobec1, Apobec3, Apobr, Apoe,
Apoh, Apol7e, Apol8, Apold1, Apoo, Apool, App, Appbp2, Appl1, Appl2, Aprt, Aptx, Aqp1, Aqp11, Aqp3, Aqp9, Aqr, Araf, Arap1, Arap2, Arap3, Arb2a, Arc, Arcn1, Areg,
Arel1, Arf1, Arf2, Arf3, Arf4, Arf5, Arf6, Arfgap1, Arfgap2, Arfgap3, Arfgef1, Arfgef2, Arfgef3, Arfip1, Arfip2, Arfrp1, Arg1, Arg2, Arglu1, Arhgap1, Arhgap10, Arhgap11a, Arhgap12, Arhgap15, Arhgap17,
Arhgap18, Arhgap20, Arhgap21, Arhgap22, Arhgap23, Arhgap24, Arhgap25, Arhgap26, Arhgap27, Arhgap28, Arhgap29, Arhgap30, Arhgap31, Arhgap32, Arhgap33, Arhgap35, Arhgap39, Arhgap4, Arhgap45, Arhgap6, Arhgap9, Arhgdia, Arhgdib, Arhgdig, Arhgef1,
Arhgef10, Arhgef10l, Arhgef11, Arhgef12, Arhgef15, Arhgef16, Arhgef17, Arhgef18, Arhgef19, Arhgef2, Arhgef28, Arhgef3, Arhgef39, Arhgef4, Arhgef40, Arhgef5, Arhgef6, Arhgef7, Arhgef9, Arid1a, Arid1b, Arid2, Arid3a, Arid3b, Arid3c,
Arid4a, Arid4b, Arid5a, Arid5b, Arih1, Arih2, Ark2n, Arl1, Arl10, Arl11, Arl13b, Arl14ep, Arl15, Arl16, Arl2, Arl2bp, Arl3, Arl4a, Arl4c, Arl4d, Arl5a, Arl5b, Arl5c, Arl6, Arl6ip1,
Arl6ip4, Arl6ip5, Arl6ip6, Arl8a, Arl8b, Armc1, Armc10, Armc2, Armc3, Armc5, Armc6, Armc7, Armc8, Armc9, Armcx1, Armcx2, Armcx3, Armcx4, Armcx5, Armcx6, Armh1, Armh3, Arnt, Arpc1a, Arpc1b,
Arpc2, Arpc3, Arpc4, Arpc5, Arpc5l, Arpp19, Arpp21, Arrb1, Arrb2, Arrdc1, Arrdc2, Arrdc3, Arrdc4, Arsa, Arsb, Arsg, Arsi, Arsk, Art3, Art4, Art5, Arv1, Arvcf, Arx, As3mt,
Asah1, Asap1, Asap2, Asap3, Asb1, Asb10, Asb13, Asb15, Asb2, Asb3, Asb4, Asb6, Asb7, Asb8, Ascc1, Ascc2, Ascc3, Ascl4, Asf1a, Asf1b, Asgr1, Ash1l, Ash2l, Asic3, Asl,
Asns, Asnsd1, Asph, Asphd1, Asphd2, Aspm, Aspscr1, Asrgl1, Ass1, Aste1, Astl, Asxl1, Asxl2, Atad1, Atad2, Atad2b, Atad3a, Atad5, Atat1, Ate1, Atf1, Atf2, Atf3, Atf4, Atf5,
Atf6, Atf6b, Atf7, Atf7ip, Atg10, Atg101, Atg12, Atg13, Atg14, Atg16l1, Atg16l2, Atg2a, Atg2b, Atg3, Atg4a, Atg4b, Atg4c, Atg4d, Atg5, Atg7, Atg9a, Atg9b, Atic, Atl1, Atl2,
Atl3, Atm, Atmin, Atn1, Atoh1, Atoh8, Atosa, Atosb, Atox1, Atp10a, Atp10d, Atp11a, Atp11b, Atp11c, Atp13a1, Atp13a2, Atp13a3, Atp13a4, Atp1a1, Atp1a2, Atp1b1, Atp1b2, Atp1b3, Atp23, Atp2a2,
Atp2a3, Atp2b1, Atp2b4, Atp2c1, Atp4a, Atp5f1a, Atp5f1b, Atp5f1c, Atp5f1d, Atp5f1e, Atp5if1, Atp5mc1, Atp5mc2, Atp5mc3, Atp5me, Atp5mf, Atp5mg, Atp5mj, Atp5mk, Atp5pb, Atp5pd, Atp5pf, Atp5po, Atp6ap1, Atp6ap2,
Atp6v0a1, Atp6v0a2, Atp6v0a4, Atp6v0b, Atp6v0c, Atp6v0d1, Atp6v0d2, Atp6v0e, Atp6v0e2, Atp6v1a, Atp6v1b2, Atp6v1c1, Atp6v1c2, Atp6v1d, Atp6v1e1, Atp6v1f, Atp6v1g1, Atp6v1g2, Atp6v1h, Atp7a, Atp7b, Atp8a1, Atp8b2, Atp8b3, Atp8b4,
Atp9a, Atp9b, Atpaf1, Atpaf2, Atpsckmt, Atr, Atraid, Atrip, Atrn, Atrnl1, Atrx, Atxn1, Atxn10, Atxn1l, Atxn2, Atxn2l, Atxn3, Atxn7, Atxn7l1, Atxn7l2, Atxn7l3, Atxn7l3b, AU040320, AU041133, Auh,
Aunip, Aup1, Aurka, Aurkaip1, Auts2, Aven, Avl9, Avpi1, AW146154, AW554918, Awat2, Axdnd1, Axin1, Axin2, AY074887, Azi2, Azin1, Azin2, B230104I21Rik, B230217C12Rik, B230307C23Rik, B2m, B3galnt1, B3galnt2, B3galt2,
B3galt4, B3galt5, B3galt6, B3gat3, B3glct, B3gnt2, B3gnt3, B3gnt5, B3gnt7, B3gnt8, B3gnt9, B430218F22Rik, B430305J03Rik, B4galnt1, B4galnt3, B4galnt4, B4galt1, B4galt2, B4galt3, B4galt4, B4galt5, B4galt7, B4gat1, B930094E09Rik, B9d1,
B9d2, Babam1, Babam2, Bacc1, Bace1, Bach1, Bach2, Bad, Bag1, Bag2, Bag3, Bag4, Bag5, Bag6, Bahcc1, Bahd1, Baiap2, Baiap2l1, Baiap2l2, Baiap3, Bak1, Bambi, Banf1, Bank1, Banp,
Bap1, Bard1, Barhl1, Barhl2, Basp1, Batf, Batf2, Bax, Baz1a, Baz1b, Baz2a, Baz2b, BB014433, Bbc3, Bbip1, Bbof1, Bbs1, Bbs10, Bbs12, Bbs2, Bbs4, Bbs5, Bbs7, Bbs9, Bbx,
BC024978, BC025920, BC034090, BC035044, BC049762, BC051142, BC106179, Bcap29, Bcap31, Bcar3, Bcas2, Bcas3, Bcat2, Bccip, Bcdin3d, Bckdha, Bckdhb, Bckdk, Bcl10, Bcl11a, Bcl11b, Bcl2, Bcl2l1, Bcl2l11, Bcl2l12,
Bcl2l13, Bcl2l14, Bcl2l2, Bcl3, Bcl6, Bcl6b, Bcl7a, Bcl7b, Bcl7c, Bcl9, Bcl9l, Bclaf1, Bclaf3, Bcor, Bcorl1, Bcr, Bcs1l, Bdh1, Bdh2, Bdp1, Becn1, Begain, Bend3, Bend4, Bend5,
Bend6, Bend7, Best1, Bet1, Bet1l, Bex3, Bfar, Bfsp1, Bfsp2, Bhlha15, Bhlhb9, Bhlhe40, Bhlhe41, Bicd1, Bicd2, Bicdl1, Bid, Bik, Bin2, Bin3, Birc2, Birc3, Birc5, Birc6, Bivm,
Blcap, Blm, Blmh, Blnk, Bloc1s1, Bloc1s2, Bloc1s3, Bloc1s4, Bloc1s5, Bloc1s6, Bltp1, Bltp3a, Bltp3b, Blvra, Blvrb, Blzf1, Bmal1, Bmf, Bmi1, Bmp1, Bmp2k, Bmp7, Bmp8a, Bmpr1a, Bmpr2,
Bms1, Bmyc, Bnc1, Bnip1, Bnip2, Bnip3, Bnip3l, Boc, Bod1, Bod1l, Bola1, Bola2, Bola3, Boll, Bop1, Bora, Borcs5, Borcs6, Borcs7, Borcs8, Bpgm, Bphl, Bpnt1, Bpnt2, Bptf,
Braf, Brap, Brat1, Brca1, Brca2, Brcc3, Brd1, Brd10, Brd2, Brd3, Brd4, Brd7, Brd8, Brd9, Brdt, Brf1, Brf2, Bri3, Bri3bp, Brip1, Brix1, Brk1, Brme1, Brms1, Brms1l,
Brox, Brpf1, Brpf3, Brsk2, Brwd1, Brwd3, Bscl2, Bsdc1, Bsg, Bsn, Bsnd, Bspry, Bst1, Bst2, Btaf1, Btbd1, Btbd10, Btbd16, Btbd19, Btbd2, Btbd3, Btbd6, Btbd7, Btbd8, Btbd9,
Btc, Btd, Btf3, Btf3l4, Btg1, Btg2, Btg3, Btk, Btla, Btn1a1, Btn2a2, Btnl10, Btnl2, Btrc, Bub1, Bub1b, Bub3, Bud13, Bud23, Bud31, Bysl, Bzw1, Bzw2, C130050O18Rik, C1d,
C1galt1, C1galt1c1, C1qbp, C1ql1, C1ql3, C1ql4, C1qtnf1, C1qtnf12, C1ra, C1rl, C2, C2cd2, C2cd2l, C2cd3, C2cd4c, C2cd5, C3, C7, C730034F03Rik, C8g, Ca12, Ca13, Ca2, Ca5b, Ca7,
Ca8, Ca9, Caap1, Cab39, Cab39l, Cabcoco1, Cabin1, Cables1, Cables2, Cabp1, Cabyr, Cacfd1, Cacna1a, Cacna1b, Cacna1c, Cacna1d, Cacna1e, Cacna1g, Cacna1s, Cacna2d2, Cacna2d4, Cacnb1, Cacnb2, Cacnb3, Cacng2,
Cacng3, Cacng4, Cactin, Cacul1, Cacybp, Cad, Cadm1, Cadm4, Cadps2, Cage1, Calcb, Calcoco1, Calcrl, Calhm2, Calhm6, Calm1, Calm2, Calm3, Calr, Calr3, Calu, Camk1d, Camk1g, Camk2a, Camk2b,
Camk2d, Camk2g, Camk2n1, Camk2n2, Camk4, Camkk1, Camkk2, Camkmt, Camkv, Caml, Camsap1, Camsap2, Camta1, Camta2, Cand1, Cand2, Cant1, Canx, Cap1, Cap2, Capn1, Capn10, Capn12, Capn15, Capn2,
Capn3, Capn5, Capn7, Capns1, Caprin1, Caprin2, Capza1, Capza2, Capzb, Card10, Card11, Card19, Card6, Card9, Carf, Carhsp1, Carinh, Carm1, Carmil1, Carmil3, Cars1, Cars2, Casc3, Casd1, Cask,
Caskin2, Casp2, Casp3, Casp4, Casp6, Casp7, Casp8, Casp8ap2, Casp9, Casq1, Cass4, Cast, Castor1, Castor2, Casz1, Cat, Catip, Catsper2, Catsperd, Catspere2, Catsperg1, Cav1, Cav2, Cbarp, Cbfa2t2,
Cbfa2t3, Cbfb, Cbl, Cblb, Cblc, Cbll1, Cbln3, Cbr1, Cbr3, Cbr4, Cbs, Cbx1, Cbx2, Cbx4, Cbx5, Cbx6, Cbx7, Cbx8, Cby1, Cc2d1a, Cc2d1b, Cc2d2a, Ccar1, Ccar2, Ccdc102a,
Ccdc107, Ccdc110, Ccdc112, Ccdc116, Ccdc117, Ccdc12, Ccdc120, Ccdc122, Ccdc124, Ccdc125, Ccdc126, Ccdc127, Ccdc13, Ccdc134, Ccdc136, Ccdc137, Ccdc138, Ccdc14, Ccdc141, Ccdc146, Ccdc148, Ccdc149, Ccdc15, Ccdc150, Ccdc157,
Ccdc158, Ccdc159, Ccdc162, Ccdc163, Ccdc166, Ccdc167, Ccdc17, Ccdc171, Ccdc174, Ccdc177, Ccdc18, Ccdc181, Ccdc186, Ccdc191, Ccdc192, Ccdc22, Ccdc25, Ccdc28a, Ccdc28b, Ccdc30, Ccdc32, Ccdc34, Ccdc38, Ccdc39, Ccdc40,
Ccdc43, Ccdc47, Ccdc50, Ccdc51, Ccdc57, Ccdc59, Ccdc6, Ccdc60, Ccdc61, Ccdc62, Ccdc63, Ccdc66, Ccdc69, Ccdc71, Ccdc73, Ccdc74a, Ccdc77, Ccdc82, Ccdc83, Ccdc85b, Ccdc85c, Ccdc86, Ccdc87, Ccdc88a, Ccdc88b,
Ccdc88c, Ccdc89, Ccdc9, Ccdc90b, Ccdc91, Ccdc92, Ccdc92b, Ccdc93, Ccdc97, Ccdc9b, Cchcr1, Ccin, Ccl25, Ccl27a, Ccl4, Ccm2, Ccna2, Ccnb1, Ccnb2, Ccnc, Ccnd1, Ccnd2, Ccnd3, Ccndbp1, Ccne1,
Ccne2, Ccnf, Ccng1, Ccng2, Ccnh, Ccni, Ccnj, Ccnjl, Ccnk, Ccnl1, Ccnl2, Ccno, Ccnq, Ccnt1, Ccnt2, Ccny, Ccnyl1, Ccp110, Ccpg1, Ccr4, Ccr5, Ccr7, Ccr9, Ccrl2, Ccs,
Ccsap, Ccser1, Ccser2, Cct2, Cct3, Cct4, Cct5, Cct6b, Cct7, Cct8, Ccz1, Cd101, Cd151, Cd160, Cd164, Cd164l2, Cd180, Cd19, Cd1d1, Cd1d2, Cd2, Cd200, Cd200r1, Cd22, Cd244a,
Cd247, Cd248, Cd24a, Cd27, Cd274, Cd28, Cd2ap, Cd2bp2, Cd300a, Cd300lf, Cd302, Cd320, Cd36, Cd37, Cd38, Cd3d, Cd3e, Cd3g, Cd4, Cd40, Cd44, Cd46, Cd47, Cd48, Cd5,
Cd52, Cd53, Cd55, Cd59a, Cd59b, Cd6, Cd63, Cd68, Cd69, Cd72, Cd79a, Cd79b, Cd81, Cd82, Cd83, Cd84, Cd86, Cd8a, Cd8b1, Cd93, Cd96, Cd99l2, Cdadc1, Cdan1, Cdc123,
Cdc14a, Cdc14b, Cdc16, Cdc20, Cdc20b, Cdc23, Cdc25a, Cdc25b, Cdc25c, Cdc26, Cdc27, Cdc34, Cdc37, Cdc37l1, Cdc40, Cdc42, Cdc42bpa, Cdc42bpg, Cdc42ep2, Cdc42ep3, Cdc42ep4, Cdc42se1, Cdc42se2, Cdc45, Cdc50a,
Cdc50b, Cdc50c, Cdc5l, Cdc6, Cdc7, Cdc73, Cdca2, Cdca3, Cdca4, Cdca5, Cdca7, Cdca7l, Cdca8, Cdcp2, Cdh1, Cdh10, Cdh17, Cdh23, Cdh24, Cdh3, Cdin1, Cdip1, Cdipt, Cdiptos, Cdk1,
Cdk10, Cdk11b, Cdk12, Cdk13, Cdk14, Cdk15, Cdk16, Cdk17, Cdk18, Cdk19, Cdk2, Cdk20, Cdk2ap1, Cdk2ap2, Cdk4, Cdk5, Cdk5r1, Cdk5r2, Cdk5rap1, Cdk5rap2, Cdk5rap3, Cdk6, Cdk7, Cdk8, Cdk9,
Cdkal1, Cdkl1, Cdkl2, Cdkl3, Cdkl4, Cdkl5, Cdkn1a, Cdkn1b, Cdkn1c, Cdkn2a, Cdkn2aip, Cdkn2b, Cdkn2c, Cdkn2d, Cdnf, Cdon, Cdpf1, Cdr1, Cdr2, Cdr2l, Cds1, Cds2, Cdt1, Cdv3, Cdyl,
Cdyl2, Ceacam1, Ceacam12, Ceacam2, Cebpa, Cebpb, Cebpd, Cebpg, Cebpz, Cebpzos, Cecr2, Celf1, Celf2, Celf5, Celf6, Celsr1, Celsr2, Cemip2, Cenatac, Cenpa, Cenpb, Cenpc1, Cenpe, Cenpf, Cenph,
Cenpi, Cenpk, Cenpl, Cenpm, Cenpn, Cenpo, Cenpp, Cenpq, Cenps, Cenpt, Cenpu, Cenpv, Cenpw, Cenpx, Cep104, Cep112, Cep120, Cep126, Cep128, Cep131, Cep135, Cep152, Cep162, Cep164, Cep170,
Cep170b, Cep19, Cep192, Cep20, Cep250, Cep290, Cep295, Cep350, Cep41, Cep43, Cep44, Cep55, Cep57, Cep57l1, Cep63, Cep68, Cep70, Cep72, Cep76, Cep78, Cep83, Cep85, Cep85l, Cep89, Cep95,
Cep97, Cept1, Cercam, Cerk, Cerkl, Cers1, Cers2, Cers4, Cers5, Cers6, Cert1, Ces2f, Cetn2, Cetn3, Cetn4, Cfap119, Cfap126, Cfap144, Cfap157, Cfap184, Cfap20, Cfap20dc, Cfap210, Cfap251, Cfap298,
Cfap299, Cfap300, Cfap36, Cfap410, Cfap44, Cfap45, Cfap46, Cfap52, Cfap53, Cfap54, Cfap57, Cfap58, Cfap61, Cfap70, Cfap73, Cfap74, Cfap77, Cfap97, Cfap97d1, Cfdp1, Cfi, Cfl1, Cfl2, Cflar, Cfp,
Cgas, Cggbp1, Cgn, Cgrrf1, Ch25h, Chac1, Chac2, Chad, Chadl, Chaf1a, Chaf1b, Champ1, Chchd1, Chchd2, Chchd2l2, Chchd3, Chchd4, Chchd5, Chchd6, Chchd7, Chd1, Chd1l, Chd2, Chd3, Chd4,
Chd6, Chd7, Chd8, Chd9, Chdh, Chek1, Chek2, Cherp, Chfr, Chia1, Chic2, Chid1, Chil3, Chka, Chkb, Chm, Chmp1a, Chmp1b2, Chmp2a, Chmp2b, Chmp3, Chmp4b, Chmp4c, Chmp5, Chmp6,
Chmp7, Chn1, Chn2, Chordc1, Chp1, Chpf, Chpf2, Chpt1, Chrac1, Chrdl2, Chrm5, Chrna9, Chrnb1, Chrnb2, Chst10, Chst11, Chst12, Chst14, Chst15, Chst2, Chst3, Chsy1, Chsy3, Chtf18, Chtf8,
Chtop, Chuk, Churc1, Ciao1, Ciao2a, Ciao2b, Ciao3, Ciapin1, Ciart, Cib1, Cib2, Cibar1, Cic, Ciita, Cilk1, Cimap1b, Cimip2b, Cimip2c, Cimip5, Cinp, Cip2a, Cipc, Cirbp, Cirsr, Cisd1,
Cisd2, Cisd3, Cish, Cit, Cited1, Cited2, Cited4, Ciz1, Ckap2, Ckap2l, Ckap4, Ckap5, Cklf, Cks1b, Cks2, Clasp1, Clasp2, Clasrp, Clba1, Clcc1, Clcf1, Clcn2, Clcn3, Clcn4, Clcn5,
Clcn6, Clcn7, Cldn10, Cldn12, Cldn19, Cldn23, Cldn34c1, Cldn4, Cldnd1, Clec12a, Clec16a, Clec1b, Clec2d, Clec2i, Clec4a1, Clec4g, Clhc1, Clic1, Clic4, Clic5, Clint1, Clip1, Clip2, Clk1, Clk2,
Clk3, Clk4, Cln3, Cln5, Cln6, Cln8, Clns1a, Clock, Clp1, Clpb, Clpp, Clptm1, Clptm1l, Clpx, Clspn, Clstn1, Clstn3, Clta, Cltb, Cltc, Clu, Cluh, Clybl, Cmah, Cmas,
Cmc1, Cmc2, Cmc4, Cmip, Cmpk1, Cmpk2, Cmss1, Cmtm3, Cmtm4, Cmtm6, Cmtm7, Cmtm8, Cmtr1, Cmtr2, Cmya5, Cnbd2, Cnbp, Cndp2, Cnep1r1, Cnih1, Cnih3, Cnih4, Cnksr3, Cnn2, Cnn3,
Cnnm1, Cnnm2, Cnnm3, Cnnm4, Cnot1, Cnot10, Cnot11, Cnot12, Cnot2, Cnot3, Cnot4, Cnot6, Cnot6l, Cnot7, Cnot8, Cnot9, Cnp, Cnppd1, Cnpy2, Cnpy3, Cnpy4, Cnr2, Cnrip1, Cnst, Cntd1,
Cntfr, Cntln, Cntn2, Cntnap1, Cntnap2, Cntrl, Cntrob, Coa3, Coa4, Coa5, Coa6, Coa7, Coa8, Coasy, Cobll1, Cog1, Cog2, Cog3, Cog4, Cog5, Cog6, Cog7, Cog8, Coil, Col15a1,
Col1a1, Col23a1, Col25a1, Col26a1, Col27a1, Col4a3, Col4a5, Col5a1, Colq, Commd1, Commd10, Commd1b, Commd2, Commd3, Commd4, Commd5, Commd6, Commd7, Commd8, Commd9, Comt, Comtd1, Cop1, Copa, Copb1,
Copb2, Cope, Copg1, Copg2, Coprs, Cops2, Cops3, Cops4, Cops5, Cops6, Cops7a, Cops7b, Cops8, Cops9, Copz1, Coq10b, Coq2, Coq3, Coq4, Coq5, Coq6, Coq7, Coq8a, Coq8b, Coq9,
Coro1a, Coro1b, Coro1c, Coro2a, Coro2b, Coro6, Coro7, Cotl1, Cox10, Cox11, Cox14, Cox15, Cox16, Cox17, Cox18, Cox19, Cox20, Cox4i1, Cox4i2, Cox5a, Cox5b, Cox5b-ps, Cox6a1, Cox6b1, Cox6b2,
Cox6c, Cox7a1, Cox7a2, Cox7a2l, Cox7b, Cox7c, Cox8a, Coxfa4, Coxfa4l3, Cp, Cpap, Cpd, Cpeb1, Cpeb2, Cpeb3, Cpeb4, Cped1, Cplane1, Cplane2, Cplx2, Cplx3, Cpm, Cpn2, Cpne1, Cpne2,
Cpne3, Cpne5, Cpox, Cpped1, Cpsf1, Cpsf2, Cpsf3, Cpsf4, Cpsf4l, Cpsf6, Cpsf7, Cpt1a, Cpt2, Cptp, Cr1l, Cr2, Crabp2, Cracd, Cracdl, Cracr2a, Cradd, Cramp1, Crat, Crb3, Crbn,
Crcp, Creb1, Creb3, Creb3l2, Crebl2, Crebrf, Crebzf, Creg1, Creld1, Creld2, Crem, Crim1, Crip1, Crip2, Cript, Cripto, Crispld2, Crk, Crkl, Crlf2, Crlf3, Crls1, Crmp1, Crnkl1, Crocc,
Crot, Crppa, Crtap, Crtc1, Crtc2, Crtc3, Cry1, Cry2, Crybg1, Crybg2, Crygn, Cryl1, Cryz, Cryzl1, Cryzl2, Cs, Csde1, Cse1l, Csf1, Csf1r, Csf2ra, Csf2rb, Csf2rb2, Csf3r, Csgalnact1,
Csk, Csn1s1, Csnk1a1, Csnk1d, Csnk1e, Csnk1g1, Csnk1g2, Csnk1g3, Csnk2a1, Csnk2a2, Csnk2b, Cspg5, Cspp1, Csrnp1, Csrnp2, Csrp1, Csrp2, Cst3, Cst7, Csta1, Cstad, Cstb, Cstdc2, Cstf1, Cstf2,
Cstf2t, Cstf3, Ctbp1, Ctbp2, Ctbs, Ctc1, Ctcf, Ctdnep1, Ctdp1, Ctdsp1, Ctdsp2, Ctdspl, Ctdspl2, Cth, Ctif, Ctla2a, Ctla2b, Ctla4, Ctnna1, Ctnna3, Ctnnal1, Ctnnb1, Ctnnbip1, Ctnnbl1, Ctnnd1,
Ctns, Ctps1, Ctps2, Ctr9, Ctsa, Ctsb, Ctsc, Ctsd, Ctse, Ctsh, Ctsl, Ctso, Ctss, Ctsw, Cttn, Cttnbp2nl, Ctu1, Ctu2, Ctxn1, Ctxn2, Cuedc1, Cuedc2, Cul1, Cul2, Cul3,
Cul4a, Cul4b, Cul5, Cul7, Cul9, Cuta, Cutc, Cux1, Cux2, Cwc15, Cwc22, Cwc25, Cwc27, Cwf19l1, Cwf19l2, Cwh43, Cxadr, Cxcl10, Cxcl16, Cxcr2, Cxcr4, Cxcr5, Cxxc1, Cxxc5, Cyb561,
Cyb561a3, Cyb561d1, Cyb561d2, Cyb5a, Cyb5b, Cyb5d1, Cyb5d2, Cyb5r1, Cyb5r3, Cyb5r4, Cyb5rl, Cyba, Cybb, Cybc1, Cybrd1, Cyc1, Cycs, Cyfip1, Cyfip2, Cyhr1, Cyld, Cyp11a1, Cyp1b1, Cyp20a1, Cyp27a1,
Cyp2d22, Cyp2j6, Cyp2j9, Cyp2r1, Cyp2s1, Cyp39a1, Cyp46a1, Cyp4f13, Cyp4f16, Cyp4f17, Cyp4v3, Cyp51, Cyp7b1, Cyren, Cyria, Cyrib, Cysltr2, Cysrt1, Cystm1, Cyth1, Cyth2, Cyth3, Cyth4, Cytip, Czib,
D16Ertd472e, D17H6S53E, D2hgdh, D330020A13Rik, D3Ertd751e, D430041D05Rik, D5Ertd579e, D630036H23Rik, D630045J12Rik, D830039M14Rik, D8Ertd738e, D930020B18Rik, D930048N14Rik, Daam1, Dab2, Dab2ip, Dach1, Dach2, Dact1, Dact3, Dad1, Dag1, Daglb, Dalrd3, Dap,
Dap3, Dapk1, Dapk2, Dapk3, Dapp1, Dars1, Dars2, Daxx, Dazap1, Dazap2, Dbf4, Dbh, Dbi, Dbil5, Dbn1, Dbndd1, Dbndd2, Dbnl, Dbp, Dbr1, Dbt, Dcaf1, Dcaf10, Dcaf11, Dcaf12,
Dcaf13, Dcaf15, Dcaf17, Dcaf4, Dcaf5, Dcaf6, Dcaf7, Dcaf8, Dcakd, Dcbld1, Dcbld2, Dcdc2b, Dchs1, Dclk2, Dclre1a, Dclre1b, Dclre1c, Dcp1a, Dcp1b, Dcp2, Dcph1, Dcps, Dcst1, Dctd, Dctn1,
Dctn2, Dctn3, Dctn4, Dctn5, Dctn6, Dctpp1, Dcun1d1, Dcun1d2, Dcun1d3, Dcun1d4, Dcun1d5, Dcxr, Dda1, Ddah2, Ddb1, Ddb2, Ddc, Ddhd1, Ddhd2, Ddi2, Ddias, Ddit3, Ddit4, Ddit4l, Ddn,
Ddost, Ddr1, Ddrgk1, Ddt, Ddx1, Ddx10, Ddx11, Ddx17, Ddx18, Ddx19a, Ddx19b, Ddx20, Ddx21, Ddx23, Ddx24, Ddx25, Ddx27, Ddx31, Ddx39a, Ddx39b, Ddx3x, Ddx3y, Ddx41, Ddx42, Ddx43,
Ddx46, Ddx47, Ddx49, Ddx50, Ddx51, Ddx52, Ddx54, Ddx55, Ddx56, Ddx59, Ddx6, Ddx60, Deaf1, Decr1, Decr2, Dedd, Dedd2, Def6, Def8, Degs1, Dek, Dele1, Dennd10, Dennd11, Dennd1a,
Dennd1b, Dennd1c, Dennd2a, Dennd2b, Dennd2c, Dennd2d, Dennd3, Dennd4a, Dennd4b, Dennd4c, Dennd5a, Dennd5b, Dennd6a, Dennd6b, Denr, Depdc1a, Depdc1b, Depdc5, Depdc7, Deptor, Dera, Derl1, Derl2, Derl3, Derpc,
Desi1, Desi2, Det1, Dexi, Dffb, Dgat1, Dgat2, Dgcr2, Dgcr6, Dgcr8, Dgka, Dgkd, Dgke, Dgkg, Dgkh, Dgkq, Dgkz, Dglucy, Dguok, Dhcr24, Dhcr7, Dhdds, Dhdh, Dhfr, Dhodh,
Dhps, Dhrs1, Dhrs11, Dhrs13, Dhrs3, Dhrs4, Dhrs7, Dhrs7b, Dhtkd1, Dhx15, Dhx16, Dhx29, Dhx30, Dhx32, Dhx33, Dhx34, Dhx35, Dhx36, Dhx37, Dhx38, Dhx40, Dhx57, Dhx58, Dhx8, Dhx9,
Diablo, Diaph1, Diaph2, Diaph3, Dicer1, Dido1, Dimt1, Dio2, Dip2a, Dip2b, Dip2c, Dipk1a, Dipk1b, Dipk2a, Diras2, Dis3, Dis3l, Dis3l2, Disp1, Disp2, Disp3, Dixdc1, Dkc1, Dkk3, Dkkl1,
Dlat, Dld, Dlec1, Dleu7, Dlg1, Dlg3, Dlg4, Dlgap3, Dlgap4, Dlgap5, Dlk1, Dll1, Dll3, Dll4, Dlst, Dlx1, Dlx2, Dlx4, Dmac1, Dmac2, Dmac2l, Dmap1, Dmd, Dmpk, Dmrt2,
Dmrt3, Dmrta1, Dmrta2, Dmtf1, Dmtn, Dmwd, Dmxl1, Dmxl2, Dna2, Dnaaf1, Dnaaf10, Dnaaf11, Dnaaf19, Dnaaf2, Dnaaf4, Dnaaf5, Dnaaf6, Dnaaf8, Dnah1, Dnah17, Dnah7a, Dnah7c, Dnah8, Dnai1, Dnai2,
Dnai3, Dnai4, Dnai7, Dnaja1, Dnaja2, Dnaja3, Dnaja4, Dnajb1, Dnajb11, Dnajb12, Dnajb14, Dnajb2, Dnajb4, Dnajb5, Dnajb6, Dnajb9, Dnajc1, Dnajc10, Dnajc11, Dnajc12, Dnajc13, Dnajc14, Dnajc15, Dnajc16, Dnajc17,
Dnajc18, Dnajc19, Dnajc2, Dnajc21, Dnajc22, Dnajc24, Dnajc25, Dnajc27, Dnajc28, Dnajc3, Dnajc30, Dnajc4, Dnajc5, Dnajc6, Dnajc7, Dnajc8, Dnajc9, Dnal1, Dnal4, Dnali1, Dnase1l1, Dnase1l3, Dnase2a, Dnhd1, Dnlz,
Dnm1, Dnm2, Dnm3, Dnmt1, Dnmt3a, Dnmt3b, Dnpep, Dnph1, Dntt, Dnttip1, Dnttip2, Doc2g, Dock1, Dock10, Dock11, Dock2, Dock3, Dock4, Dock5, Dock6, Dock7, Dock8, Dock9, Dohh, Dok1,
Dok2, Dok3, Dok4, Dok7, Dolk, Dolpp1, Donson, Dop1a, Dop1b, Dot1l, Dpagt1, Dpcd, Dpep2, Dpf1, Dpf2, Dpf3, Dph1, Dph2, Dph3, Dph5, Dph6, Dph7, Dpm1, Dpm2, Dpm3,
Dpp3, Dpp4, Dpp7, Dpp8, Dpp9, Dpy19l1, Dpy19l3, Dpy19l4, Dpy30, Dpysl2, Dpysl3, Dpysl5, Dr1, Dram1, Dram2, Drap1, Draxin, Drc1, Drc10, Drc11, Drc12, Drc2, Drc3, Drc4, Drc5,
Drc8, Drd1, Drg1, Drg2, Drosha, Dscc1, Dsel, Dsn1, Dsp, Dst, Dstn, Dstyk, Dtd1, Dtd2, Dtl, Dtnb, Dtnbp1, Dtwd1, Dtwd2, Dtx1, Dtx2, Dtx3, Dtx3l, Dtx4, Dtymk,
Duox2, Duoxa2, Dus1l, Dus2, Dus3l, Dus4l, Dusp1, Dusp10, Dusp11, Dusp12, Dusp13, Dusp14, Dusp15, Dusp16, Dusp18, Dusp19, Dusp2, Dusp22, Dusp23, Dusp26, Dusp28, Dusp3, Dusp4, Dusp5, Dusp6,
Dusp7, Dusp8, Dusp9, Dut, Dux, Dvl1, Dvl2, Dvl3, Dxo, Dym, Dync1h1, Dync1i2, Dync1li1, Dync1li2, Dync2h1, Dync2i1, Dync2li1, Dynll1, Dynll2, Dynlrb1, Dynlrb2, Dynlt1, Dynlt2b, Dynlt3, Dynlt4,
Dynlt5, Dyrk1a, Dyrk1b, Dyrk2, Dyrk3, Dzank1, Dzip1, Dzip3, E030030I06Rik, E130114P18Rik, E130116L18Rik, E130208F15Rik, E2f1, E2f2, E2f3, E2f4, E2f5, E2f6, E2f7, E2f8, E4f1, Eaf1, Eaf2, Eapp, Ears2,
Ebag9, Ebf1, Ebf2, Ebf3, Ebf4, Ebna1bp2, Ebp, Ebpl, Ecd, Ece1, Ece2, Ech1, Echdc1, Echdc2, Echdc3, Echs1, Eci2, Ecpas, Ecsit, Ect2, Ect2l, Eda, Edar, Edaradd, Edc3,
Edc4, Edem1, Edem3, Edf1, Edrf1, Eea1, Eed, Eef1a1, Eef1akmt1, Eef1akmt2, Eef1akmt3, Eef1akmt4, Eef1b2, Eef1d, Eef1g, Eef2, Eef2k, Eef2kmt, Eefsec, Eeig1, Eeig2, Eepd1, Efcab11, Efcab12, Efcab14
